Organism: Caenorhabditis elegans
Source: Alliance of Genome Resources disease annotations
Evidence codes: IEA electronic annotation

Associated genes (3):
- cpi-1 (Cystatin cpi-1): implicated via orthology, IEA based on CST3 (Hsa)
- cpi-2 (Cystatin cpi-2): implicated via orthology, IEA based on CST3 (Hsa)
- K08B4.7 (Cystatin): implicated via orthology, IEA based on CST3 (Hsa)

Further genes annotated to more specific terms (1):
- itm-2 (Integral membrane protein 2)

Disease: CST3-related cerebral amyloid angiopathy
A cerebral amyloid angiopathy that has material basis in an autosomal dominant mutation of the CST3 gene on chromosome 20p11.21.
Identifier: DOID:0070027
Synonyms: amyloidosis VI; Autosomal Dominant Cerebrovascular Amyloidosis; Cerebral Amyloid Angiopathy, Familial; Cerebral Amyloid Angiopathy, Genetic; cerebroarterial amyloidosis, Icelandic type; Dutch Type Hereditary Cerebral Amyloid Angiopathy
Parent terms: is a autosomal dominant disease; is a brain small vessel disease; is a Familial Amyloidosis; is a Metabolic Brain Diseases, Inborn; is a cerebral amyloid angiopathy
Child terms with annotated genes: ITM2B-related cerebral amyloid angiopathy 1 (1)
